Phenotype: chemical compound excretion: increased (riboflavin)
Species: Candida albicans SC5314
Database: Candida Genome Database phenotype annotations
Parent terms: is a chemical compound excretion: increased

Genes whose perturbation gives this phenotype (1):
- IRF1: overexpression, homozygous diploid, classical genetics PMID:36004328
